Disease: breast ductal carcinoma
Species: Caenorhabditis elegans
Database: Alliance of Genome Resources disease annotations
Description: A breast carcinoma that derives from the lining of milk ducts.
Identifier: DOID:3007
Synonyms: BREAST DUCTAL ADENOCARCINOMA; ductal breast carcinoma; duct carcinoma
Parent terms: is a breast carcinoma; is a Ductal Carcinoma
Child terms with annotated genes: invasive ductal carcinoma (40)
Evidence codes: IEA electronic annotation

Associated genes (4):
- F21G4.1 (Solute carrier organic anion transporter family member): marker via orthology, IEA based on SLCO1B3 (Hsa)
- rict-1 (RICTOR_N domain-containing protein;Rapamycin-insensitive companion of mTOR domain-containing protein): implicated via orthology, IEA based on RICTOR (Hsa)
- ZK154.4 (uncharacterized protein): marker via orthology, IEA based on EBAG9 (Hsa)
- Y32F6B.1 (Solute carrier organic anion transporter family member): marker via orthology, IEA based on SLCO1B3 (Hsa)

Further genes annotated to more specific terms (39):
cyd-1, pgp-4, pgp-12, akt-2, pgp-6, F11E6.8, akt-1, ced-2, zmp-6, pgp-9, hmp-2, pcn-1, rnt-1, zmp-5, arx-4, F59F5.3, mes-2, nex-3, pgp-7, cav-2, exc-5, ubr-5, pgp-1, hif-1, pgp-8,
pgp-3, pgp-2, rad-50, pkc-3, air-2, cav-1, pgp-5, mkk-4, pgp-14, F10E7.11, sek-6, kin-20, adm-2, dlg-1
